ZNF600 (zinc finger protein 600)
Homo sapiens, ChEA3 tissue library, retina

Content: genes co-expressed with the factor in samples of this tissue

Co-expressed genes (300):
VPS26C, NFATC1, ARHGEF5, STK4, DMKN, ARHGAP8, TTPAL, PRKAG2, DIAPH2, IL17RA, PGPEP1, ARHGEF35, YARS1, BAIAP2L1, ZFP64, MAVS, SNX9, PRKD2, FLCN, MTMR12, RELB, CPNE2, WASF2, NPC1, CPNE8,
ZNF217, SBNO2, ARFGEF2, PTPN14, AC023283.1, ARHGEF34P, PRICKLE3, LOC102724560, TRIM25, STK10, SH3KBP1, BOLL, PSD4, TMEM63A, NUAK2, ADM2, ZNF468, HELZ2, ATP2C2, ULBP1, GRB7, PIP5KL1, RAB29, RASSF3, SMCR8,
ADGRG6, RPS6KA1, RNF114, DUXAP9, GALNS, SLC50A1, SACK1G, PARP12, ADIPOR2, RPA4, DFFA, PLP2, ETS1, KIAA0930, ARMC7, TRIP10, DUXAP8, TNFRSF10A, MOB3A, AREG, APOBEC3F, TFE3, MBP, WASHC5, SMAD3,
SDC4, RHBDF2, IRAK2, EGFR, ELK1, GNL3L, OSMR, ITCH, VAT1, JAK1, HSD17B1, MCOLN3, FLNB, RNF213, AARS1, SPINT2, IER3, GMPPA, NBEAP3, PAX8, ANXA4, CLDN1, SLC8B1, CXCL2, BCAR3,
SPR, CDCP1, KIAA1671, HMGB2P1, TTC7A, RBMS2, HM13, PROSER2, AADACL2, HYOU1, NIBAN1, PRRG1, UTP4, FDX1P1, PTPRH, USP25, RP13-492C18.2, VANGL1, SPATC1, KIRREL1, ERRFI1, ZNF587P1, ZNFX1, CSNK2A2, BLZF2P,
ACO1, HNF4G, SLC38A7, DIAPH1, AIMP1P2, SLC5A3, TARS1, ASAP1, PDGFB, PRSS22, PLEK2, ELL, TIMD4, DDX27, RP11-87N3.6, AC013467.1, SLC16A5, CD40, FECH, VWDE, MAST3, SHC1, ASCC2, RP11-314N13.10, ATXN1L,
HAVCR1, NFKB2, DSG2, PIP4K2C, MRPL42P6, TRIM7, ACTL11P, OCLN, TNIP1, SLCO4A1, CLDN4, TNFSF18, FRMD8, VAMP3, EREG, ERBB3, AIFM2, ITGB3, BTF3P6, SLC39A14, ZNF860, NFAT5, ITPR3, RGL3, AHCY,
MYEOV, NFU1P2, NEURL3, AC013444.1, GP1BA, IFITM9P, PDZK1IP1, GARS1, RAB3D, GPRC5D, SLC25A43, CBS, RP11-391L3.5, EIF3I, A4GALT, IL17C, ZC3HAV1, CHMP4C, CSNK2A1, RPEP4, SP6, RP11-383F6.1, ADGRE5, TM9SF4, GCNT7,
TXLNA, ELF4, RP11-365D23.4, BANF1P1, MOB3C, RBPMSLP, CPNE1, METTL27, IRF1, AC013410.1, RPS5P2, RP11-429A20.2, NDUFA9P1, SMURF1, CDC42P1, EIF3FP1, CTSA, IL6, ICAM1, IL10RB, DNM2, FLII, AL589743.1, SLC4A11, FKBP1A,
IGF2R, SATB2, PAQR7, RP5-1049G16.4, RAPGEF3, AC002075.3, SAMD4A, PATL1, TRIML2, NPLOC4, PAX2, HSPA5, RP11-191L9.5, LAT2, RHOF, ICOSLG, AP000304.12, RP11-248E9.7, SQSTM1, H2AB3, HOXD10, MICAL3, TMEM40, RP11-462D18.2, TMBIM1,
CDK12, IFIH1, LAMB3, GID4, ABCC3, KLRC2, MAPRE1, SLC48A1, POFUT1, RP11-467P22.5, RRAGC, TOP1MT, ANO6, ZSCAN22, PCTP, ZC3H12A, RP11-686G8.1, TGFA, MYO1C, PCBP2P1, NCOA3, AK3P5, RP11-758B24.1, CXCL8, DERL1,
PLAU, LITAF, IL4R, SERBP1P4, EPOR, HSPE1P26, RPL12P14, AC007919.19, ADAP2, DCDC2, SLC25A37, CLIP2, OR2A7, SHMT1, TGIF2-RAB5IF, HMGCL, HNF1B, HORMAD1, KLHL36, DENND3, SESN2, ATG7, PEDS1-UBE2V1, AL356585.1, AL356585.2
